# formyltetrahydrofolate deformylase activity

Organism: Aspergillus nidulans FGSC A4
Source: Gene Ontology annotations
Aspect: molecular function
Evidence codes: IBA biological aspect of ancestor; IEA electronic annotation

Catalysis of the reaction: 10-formyltetrahydrofolate + H2O = (6S)-5,6,7,8-tetrahydrofolate + formate + H+.

Genes annotated directly (1):
- ANIA_00495 (formyltetrahydrofolate deformylase): enables, IBA; IEA

Identifier: GO:0008864
Parent terms: is a hydrolase activity, acting on carbon-nitrogen (but not peptide) bonds, in linear amides
